Organism: Homo sapiens
Source: ChEA3 tissue library, osteoblast
Content: genes co-expressed with the factor in samples of this tissue

Co-expressed genes (300):
ZNF324B, ZNF407, GUSBP9, ZNF805, LETM1, RP11-307N16.6, RP11-8L18.3, TXLNA, AMFR, BIRC6, RBM15, EIF1AD, RP11-272L13.2, RP11-231N9.1, KLHL11, INSIG1, PCDHGB9P, ZNF792, INSYN2A, CFL1P3, ZNF460, SNRPGP18, GPR22, TAS2R9, SMG1P1,
RP11-272L13.4, NUTM2B, H4C2, RP11-410C4.2, RP11-666A8.11, HLA-Z, H2AC20, ZNF586, RP11-98J23.2, RP4-777G9.1, ZBED6, NDUFB4P1, RP13-461N9.2, ELOBP4, MGA, HSBP1P1, H4C4, H4C5, RAB37, POMK, RTL1, CTD-2008O4.1, RP11-176H8.1, TRAJ5, TMEM33,
ILF2P1, AC074375.1, RP11-277I20.2, RPL17P17, RP11-532F6.2, HERC1, BLID, ARMC5, H4C6, RP3-453I5.2, SMG1P4, RREB1, HAPSTR1, RP11-81B10.2, H2AC15, KPNA6, SRMP2, TNPO1P1, PCNAP1, RP11-124L9.1, SMG1P3, CHCHD4P5, ZNF484, AC000367.1, SLC4A7,
PHB1P2, TRIM17, AC004945.1, H2AC21, LARP4P, COX6CP15, STON2, NFU1P2, SEPTIN7P6, TRAPPC2P2, RP11-351O1.4, KCNJ13, H2BC3, PRR13P1, ZNF543, RPL18P10, H2AC7, MTRNR2L10, KRT18P31, RPL36AP48, RIMBP3C, H4C16, AC007790.4, FAM204CP, AC005086.3,
SUMO2P14, CSNK1G2P1, RP1-102G20.4, RPL26P9, RIMBP3, KRT8P44, SLC25A47P1, RPS3AP42, AP000857.2, CTC-527H23.1, KDM5A, IGHV2-5, RP11-170N16.2, RP11-795J1.2, TMEM14EP, MARK2P8, IPO8P1, RP11-21M7.2, CCDC7, OR7E13P, INSR, HSPD1P11, RP5-916O11.3, OR52D1, IGKV1-5,
OR3D1P, CSPG4P11, RPS26P5, AC083875.2, CTB-159G17.4, PELI2, H1-4, BMS1P22, RALGAPA1P1, AKR1E2, DDX18P5, RP11-420B22.2, TRIO, RP11-631M6.3, RP11-17G11.1, RP11-5N19.3, TAS2R8, AC007327.6, AIMP1P1, ANGPTL3, RP11-142L1.3, SNX2P2, PLCG2, HLA-DPB2, KRT18P60,
DNM1P47, KRT18P12, TMX2P1, EML2, DSE, AC069213.4, RP1-34B20.21, RP11-3K24.3, NBAS, APOBEC4, AC006994.1, H2BC4, RPS20P15, KATNBL1P2, AL358113.1, RPL9P16, RP11-154D3.1, FBXO21, RPL3P6, RP11-384A12.1, RP11-505P4.5, AP004290.1, ZNF490, RP11-592P9.3, RP11-1415C14.3,
TENM4, H2AC4, AC016549.1, AC093084.1, TAS2R30, AC003989.3, RP11-525G12.1, UBR5, H2AC12, ZNF587B, CTB-20D2.1, RP11-162A12.3, GDAP2, H4C3, ZNF75BP, EIF4E2P1, CATSPERT, RP11-201O14.1, RPS16P5, DSEL, STXBP5, ZNF236, RELL1, DNAJC19P8, RP11-397P13.6,
RP11-2J18.1, H1-5, MRPL37P1, RP11-673D15.7, RP11-445J14.1, ZSCAN25, SLC30A7, CSNK1A1, ANKRD30BL, MEIS3P1, MAPK9, FRRS1, FNIP1, RP11-631M21.7, RP11-680L20.1, RPL12P20, DAOA, RP11-767L7.1, RP11-322D14.1, TULP4, BMP2KL, UHRF2P1, KRT8P46, TAS2R46, AC092881.1,
HNRNPA1P68, H2BC13, RP4-633I8.3, WDR86, SAYSD1, GPR18, RP11-208G20.3, RP11-329J18.4, TPST1, GS1-115G20.2, GPR137C, RP11-393I2.2, SLC39A9, KB-1205A7.1, MTRNR2L1, VNN3P, SPATA31G1, SOD2P1, NDUFA9P1, TBCAP2, PSMD10P1, PTPRS, OMG, RP11-108A14.2, B3GAT1,
MTRNR2L13, RLIMP1, HIPK3, RNF169, MTRNR2L8, ASAH2B, RGPD8, IL7, RP11-19G24.2, RP11-453N18.1, AP000769.1, OR7E2P, IGHV4-34, ZNF845, H2AC17, ZSCAN20, AC004076.9, RP11-144O23.22, TCP11L2, RP11-20L24.1, PM20D1, KIAA0825, OR2A2, AP004289.2, ZZEF1,
RPL7P52, RP11-768G7.1, MKRN5P, YBX1P3, B3GALNT1P1, RP11-454F8.2, RSU1P3, SHOC1, RP11-263C24.3, H2BC10, RP11-430H12.2, CTD-2146O16.1, CTD-2381F24.1, RP11-613M10.8, EVI2A, RP11-39E3.5, ZNF772, RP11-193I22.2, RP11-123C21.3, RP11-673D15.8, KCND2, USP22, CTD-2339M3.1, NEK10, TAS2R63P

Transcription factor: ZNF324 (zinc finger protein 324)
